Organism: Homo sapiens
Source: ChEA3 tissue library, urinary
Content: genes co-expressed with the factor in samples of this tissue

Co-expressed genes (300):
ZNF148, APPL1, RSBN1, ROCK2, MIER1, ZNF644, DCUN1D1, MAP3K2, BOD1L1, SF3B1, REST, AASDH, SETD2, ZNF654, GOLGA4, TRMT13, RO60, LARP1B, USP24, PIK3CA, EVI5, GOLGB1, STAG1, PIKFYVE, TASOR,
PTPN4, GCC2, RASA2, MAGI3, MFN1, PKN2, KIDINS220, SLC25A36, MAN1A2, TSGA10, ZBTB41, ATF2, TRIP12, PHF3, DENND1B, CLOCK, RGPD6, ZBTB11, EDEM3, UBR3, SOS1, ATAD2B, CSRNP3, ASH1L, ERBIN,
GIGYF2, ZC3H11A, ARID4B, TTC14, RAB3GAP2, ANKRD17, ZBED6, ARL5A, USF3, SESTD1, DHX36, U2SURP, RANBP2, PPIG, DCAF17, EPC2, ATP8A1, EPS15, ZYG11B, NIPBL, KDM5A, FBXO11, NR1D2, ATRX, BLTP1,
ARHGAP5, TPR, PDS5A, SUCO, UBXN4, DZIP3, PUM1, ZRANB2, CLASP1, CHD9, SMARCAD1, CNOT6L, CEP162, SCAPER, ODR4, TUT4, SP3, TLK1, CENPC, ATR, KIAA1143, SBNO1, APC, RSF1, JMY,
ZNF106, NFIA, LCORL, DNAJB14, AGL, FAM117B, CEP350, REV1, STRN, USP34, ZBTB20, CDC73, SENP7, KIAA0232, EXOC1, DICER1, NEK1, N4BP2, PPP4R3B, PHIP, BMPR2, BAZ2B, CFAP97, FOXN2, RCOR3,
NCOA1, PRPF40A, AC026348.1, TRIP11, CCDC191, STAM2, PRKAA2, DOCK7, ARL13B, VAMP4, NBEAL1, CEP135, PLEKHA3, PBRM1, MKLN1, BTBD8, RB1CC1, CERT1, PIK3C2A, POU2F1, TOGARAM1, PDIK1L, ASXL2, OPA1, CCDC186,
EPM2AIP1, SCAF11, ARID4A, WDR35, WDR48, PRMT9, ZMYM1, MAB21L2, BRD10, CLASP2, GNPDA2, VPS54, PDS5B, USP37, HYCC2, CWC22, AKAP11, GMCL1, MTR, TSLIG2, OSBPL8, UBR1, CRBN, CDC42BPA, RNPC3,
RC3H1, HOOK1, ICE1, RALGPS2, RALGAPA1, GCFC2, TBC1D19, CCNT2, CSDE1, GDAP2, MYO9A, AFF4, EFCAB7, MIA3, PCM1, CAMSAP2, DNM3, PREPL, AC005042.2, PRKD3, MSL2, BPTF, CRYBG3, EML4, ETAA1,
SCYL3, NFXL1, KIF1B, MLLT3, OSBPL11, AC159540.14, RPL5P4, CHD1, SPATA6, PUM2, CEP290, LIN54, ALMS1, AGGF1, MFSD8, CGGBP1, MAP9, MARCHF6, RC3H2, ZNF197, SNX13, SLF2, ZNF292, ZFYVE16, ZNF678,
KLHL27, THOC2, BIRC6, YTHDC1, KIF3A, RGPD8, PPP1CB, PPP4R2, RBM27, RLF, USP53, RMND5A, RUFY3, MARCHF7, INO80D, RICTOR, KANSL1L, SPAST, SLC10A7, TCEA1P2, RP11-271C24.3, ZNF721, DPP8, NEMF, LATS1,
ZZZ3, GSK3B, MYNN, NSRP1P1, AC069063.2, GPR52, RP11-553D4.2, ELF2, RAB3GAP1, PRP4K, CEP57, KLHL24, NHLRC2, HEATR5B, ASTE1, CCDC39, RP11-767N6.2, ARID2, ACAP2, AKAP9, FIGN, WAPL, RP11-52I18.1, SMC5, MIB1,
PARD3B, TRPC1, RP11-586E1.1, PPP1R12A, SKIL, TRIM33, DHFR2, BCLAF1, AC023271.1, FMO6P, RP11-211A18.2, ETNK1, RBMS1, RAPGEF2, PPP3CA, CDKL2, AC007256.5, TNRC6B, LMBRD2, DNAJC13, ZDBF2, GPBP1, BCAS2P2, HSPBAP1, PLCH1

Transcription factor: BBX (BBX high mobility group box domain containing)
